# regulation of female gonad development

Organism: Danio rerio
Source: ZFIN single-gene phenotypes, by affected structure or process
Aspect: biological process

Any process that modulates the frequency, rate or extent of female gonad development.

Genes whose perturbation gives this phenotype (1):
- cyp19a1a (cytochrome P450 family 19 subfamily A member 1a): (disrupted) cyp19a1a<umo5/umo5> ZDB-PUB-191231-32

Identifier: GO:2000194
Synonyms: regulation of ovarian development; regulation of ovary development
Parent terms: is a regulation of gonad development; is a regulation of multicellular organismal development
Regulates: regulates female gonad development
